microRNA set: toxin metabolic process
Species: Homo sapiens
Database: miEAA, miRPathDB GO Biological process mature

microRNAs (4):
hsa-miR-200b-3p, hsa-miR-200c-3p, hsa-miR-429, hsa-miR-153-3p
